SDIM1 (Homo sapiens): relations recorded in curated interaction databases

SDIM1 interacts with DNAJB4 (BioGRID) [PMID 21255413].